# choline-phosphate cytidylyltransferase activity

Organism: Mus musculus
Source: Gene Ontology annotations
Aspect: molecular function
Evidence codes: IBA biological aspect of ancestor; IDA direct assay; IEA electronic annotation; ISO sequence orthology; ISS sequence or structural similarity

Catalysis of the reaction: CTP + choline phosphate = diphosphate + CDP-choline.

Genes annotated directly (2):
- Pcyt1a (phosphate cytidylyltransferase 1, choline, alpha isoform): enables, IDA PMID:12842190; IEA; ISS; IBA; 1 more
- Pcyt1b (phosphate cytidylyltransferase 1, choline, beta isoform): enables, IDA PMID:12842190; IEA; IBA; ISO

Identifier: GO:0004105
Synonyms: CTP:choline-phosphate cytidylyltransferase activity
Parent terms: is a cytidylyltransferase activity
